GO term: dTDP biosynthetic process
Species: Saccharomyces cerevisiae S288C
Database: Gene Ontology annotations
Description: The chemical reactions and pathways resulting in the formation of dTDP, deoxyribosylthymine diphosphate (2'-deoxyribosylthymine5'-diphosphate).
Identifier: GO:0006233
Synonyms: dTDP anabolism; dTDP biosynthesis; dTDP formation; dTDP synthesis
Parent terms: is a pyrimidine deoxyribonucleoside diphosphate biosynthetic process; is a pyrimidine deoxyribonucleotide biosynthetic process; is a dTDP metabolic process
Aspect: biological process
Evidence codes: IBA biological aspect of ancestor; IDA direct assay; IEA electronic annotation; IGI genetic interaction; IMP mutant phenotype

Genes annotated directly (1):
- CDC8 (bifunctional thymidylate/uridylate kinase): involved in, IDA PMID:19540237; IMP PMID:19540237; IDA PMID:6088527; IMP PMID:6088527; 5 more
